Organism: Candida albicans SC5314
Source: Gene Ontology annotations
Aspect: biological process
Evidence codes: IMP mutant phenotype

Genes annotated directly (6):
- CHS7 (Chs7p): acts upstream of or within, IMP PMID:16079341
- CRK1 (cyclin-dependent serine/threonine protein kinase): acts upstream of or within, IMP PMID:12114968
- GAL10 (bifunctional UDP-glucose 4-epimerase/aldose 1-epimerase): acts upstream of or within, IMP PMID:17178245
- PGA13 (Pga13p): acts upstream of or within, IMP PMID:22343036
- SFL2 (Sfl2p): acts upstream of or within, IMP PMID:21205158
- TPS2 (trehalose-phosphatase): acts upstream of or within, IMP PMID:11988502

GO term: negative regulation of flocculation
Any process that decreases the rate, frequency or extent of the non-sexual aggregation of single-celled organisms.
Identifier: GO:0060257
Parent terms: is a negative regulation of cell-cell adhesion; is a regulation of flocculation
Regulates: negatively regulates flocculation
